vagina development (GO:0060068)
Homo sapiens, miEAA, GO Annotations indirect mature

microRNAs (6):
- hsa-miR-552-5p
- hsa-miR-200a-3p
- hsa-miR-141-3p
- hsa-miR-196a-5p
- hsa-miR-302c-5p
- hsa-miR-146a-5p
